Organism: Saccharomyces cerevisiae S288C
Source: Alliance of Genome Resources disease annotations
Evidence codes: IEA electronic annotation

Associated genes (1):
- YFR006W (putative Xaa-Pro dipeptidase): implicated via orthology, IEA based on PEPD (Hsa)

Disease: prolidase deficiency
An amino acid metabolic disorder characterized by massive imidodipeptiduria, chronic and slowly healing ulcerations, recurrent infections, dysmorphic facial features, variable cognitive impairment, splenomegaly, and lack of or reduced prolidase activity that has material basis in homozygous or compound heterozygous mutation in the PEPD gene on chromosome 19q13.11.
Identifier: DOID:0111540
Synonyms: hyperimidodipeptiduria; hyperimidodipeptidurias; imidodipeptidase deficiency; peptidase deficiency; prolidase deficiencies
Parent terms: is a autosomal recessive disease; is a Skin Abnormalities; is a Genetic Skin Diseases; is a Multiple Abnormalities; is a amino acid metabolic disorder
